# Rb-E2F complex

Organism: Xenopus tropicalis
Source: Gene Ontology annotations
Aspect: cellular component
Evidence codes: IBA biological aspect of ancestor

A multiprotein complex containing a heterodimeric E2F transcription factor and a Retinoblastoma (Rb) family member. This complex is capable of repressing transcription of E2F-regulated genes in order to regulate cell cycle progression.

Genes annotated directly (2):
- e2f1 (E2F transcription factor 1): part of, IBA
- rb1 (retinoblastoma 1): part of, IBA

Identifier: GO:0035189
Synonyms: retinoblastoma-E2F complex
Parent terms: is a RNA polymerase II transcription regulator complex
